# AMYOTROPHIC LATERAL SCLEROSIS 1

Organism: Homo sapiens
Source: DisGeNET, all sources
Class: Disease or Syndrome

Score 0.3 or more (50):
SOD1, DCTN1, XIAP, CASP1, CNTF, TIAM1, BCL2L1, BSG, CALB2, CD7, CD68, CLU, CREBBP, CST3, CTSD, FGF6, FMO1, FOS, GABRA1, GBX2, GDI1, GFAP, GRIA3, HSF1, JAK3,
JUND, KIF3C, LDLR, NEFH, PDGFA, PENK, PON1, PRPH, RXRA, SELPLG, SHC1, SNAI1, TLE3, TMSB4X, TNF, VIM, WNT7A, INA, SIX2, SS18L1, LAT, UBQLN4, DBX1, GSX2, OTOG

Score 0.1 to 0.3 (34):
- SOD2 (superoxide dismutase 2)
- SERPINA3 (serpin family A member 3)
- SNCG (synuclein gamma)
- VEGFA (vascular endothelial growth factor A)
- VPS54 (VPS54 subunit of GARP complex)
- C9orf72 (C9orf72-SMCR8 complex subunit)
- ANK3 (ankyrin 3)
- CTNND2 (catenin delta 2)
- ERBB4 (erb-b2 receptor tyrosine kinase 4)
- FUS (FUS DNA/RNA binding protein)
- HOXD10 (homeobox D10)
- IDE (insulin degrading enzyme)
- IGFALS (insulin like growth factor binding protein acid labile subunit)
- ITGA9 (integrin subunit alpha 9)
- MOBP (myelin associated oligodendrocyte basic protein)
- OPCML (opioid binding protein/cell adhesion molecule like)
- MASP1 (MBL associated serine protease 1)
- SLC25A12 (solute carrier family 25 member 12)
- INPP4B (inositol polyphosphate-4-phosphatase type II B)
- ABCG1 (ATP binding cassette subfamily G member 1)
- KCNMB2 (potassium calcium-activated channel subfamily M regulatory beta subunit 2)
- OLFM4 (olfactomedin 4)
- UNC13A (unc-13 homolog A)
- SARM1 (sterile alpha and TIR motif containing 1)
- CAMTA1 (calmodulin binding transcription activator 1)
- PSD3 (pleckstrin and Sec7 domain containing 3)
- TARDBP (TAR DNA binding protein)
- ZFYVE26 (zinc finger FYVE-type containing 26)
- MEG8 (maternally expressed 8, small nucleolar RNA host gene)
- METTL21A (methyltransferase 21A, HSPA lysine)
- CLVS1 (clavesin 1)
- ADGRD1 (adhesion G protein-coupled receptor D1)
- KRT18P55 (keratin 18 pseudogene 55)
- SLC9A9 (solute carrier family 9 member A9)

Score below 0.1, mostly text-mined (80):
- OPTN (optineurin)
- BCL2 (BCL2 apoptosis regulator)
- CAT (catalase)
- VCP (valosin containing protein)
- VAPB (VAMP associated protein B and C)
- MATR3 (matrin 3)
- CCS (copper chaperone for superoxide dismutase)
- ACACA (acetyl-CoA carboxylase alpha)
- ALPI (alkaline phosphatase, intestinal)
- ALPP (alkaline phosphatase, placental)
- ANG (angiogenin)
- CASP4 (caspase 4)
- CD47 (CD47 molecule)
- CORD1 (cone rod dystrophy 1 (autosomal dominant))
- CTRL (chymotrypsin like)
- EWSR1 (EWS RNA binding protein 1)
- FKBP1A (FKBP prolyl isomerase 1A)
- FKBP1B (FKBP prolyl isomerase 1B)
- FKBP2 (FKBP prolyl isomerase 2)
- FKBP3 (FKBP prolyl isomerase 3)
- FKBP4 (FKBP prolyl isomerase 4)
- FKBP5 (FKBP prolyl isomerase 5)
- GPX1 (glutathione peroxidase 1)
- HDAC1 (histone deacetylase 1)
- HGF (hepatocyte growth factor)
- HSPA4 (heat shock protein family A (Hsp70) member 4)
- HSPB1 (heat shock protein family B (small) member 1)
- HSP90AA1 (heat shock protein 90 alpha family class A member 1)
- DNAJB1 (DnaJ heat shock protein family (Hsp40) member B1)
- IAPP (islet amyloid polypeptide)
- IL17A (interleukin 17A)
- KIF5A (kinesin family member 5A)
- KIFC3 (kinesin family member C3)
- MICE (MHC class I polypeptide-related sequence E (pseudogene))
- MT1A (metallothionein 1A)
- MT1B (metallothionein 1B)
- MT1E (metallothionein 1E)
- MT1F (metallothionein 1F)
- MT1G (metallothionein 1G)
- MT1H (metallothionein 1H)
- MT1JP (metallothionein 1J, pseudogene)
- MT1M (metallothionein 1M)
- MT1L (metallothionein 1L (pseudogene))
- MT1X (metallothionein 1X)
- MT2A (metallothionein 2A)
- MTNR1A (melatonin receptor 1A)
- MTNR1B (melatonin receptor 1B)
- NEFL (neurofilament light chain)
- NKTR (natural killer cell triggering receptor)
- PFN1 (profilin 1)
- PTS (6-pyruvoyltetrahydropterin synthase)
- SLC1A2 (solute carrier family 1 member 2)
- PRDX2 (peroxiredoxin 2)
- TXN (thioredoxin)
- TXNRD1 (thioredoxin reductase 1)
- TAF15 (TATA-box binding protein associated factor 15)
- FKBP6 (FKBP prolyl isomerase family member 6 (inactive))
- BMS1 (BMS1 ribosome biogenesis factor)
- FIG4 (FIG4 phosphoinositide 5-phosphatase)
- FKBP9 (FKBP prolyl isomerase 9)
- KIFAP3 (kinesin associated protein 3)
- FKBP8 (FKBP prolyl isomerase 8)
- CHMP2B (charged multivesicular body protein 2B)
- TBK1 (TANK binding kinase 1)
- UBQLN2 (ubiquilin 2)
- FKBP11 (FKBP prolyl isomerase 11)
- PRRX2 (paired related homeobox 2)
- DCDC2 (doublecortin domain containing 2)
- FKBP7 (FKBP prolyl isomerase 7)
- FKBP14 (FKBP prolyl isomerase 14)
- ALG1 (ALG1 chitobiosyldiphosphodolichol beta-mannosyltransferase)
- FAM20C (FAM20C golgi associated secretory pathway kinase)
- FKBP10 (FKBP prolyl isomerase 10)
- ARHGEF28 (Rho guanine nucleotide exchange factor 28)
- MAGT1 (magnesium transporter 1)
- TMPRSS6 (transmembrane serine protease 6)
- DNAJB1P1 (DNAJB1 pseudogene 1)
- CHCHD10 (coiled-coil-helix-coiled-coil-helix domain containing 10)
- MT1IP (metallothionein 1I, pseudogene)
- MIR1825 (microRNA 1825)

UMLS: C1862939
